Organism: Caenorhabditis elegans
Source: Alliance of Genome Resources curated wild-type expression

Genes expressed here (5):
- egl-18 (Putative transcription factor egl-18): (Nematoda Life Stage, in situ reporter) PMID:11532911
- elt-6 (Transcription factor elt-6): (Nematoda Life Stage, in situ reporter) PMID:11532911
- hlh-2 (Helix-loop-helix protein hlh-2): (Nematoda Life Stage, immunohistochemistry) PMID:9187144
- med-1 (GATA-type domain-containing protein): (Nematoda Life Stage, in situ reporter) PMID:11463373
- pha-4 (Defective pharyngeal development protein 4): (Nematoda Life Stage, immunohistochemistry) PMID:9649499

Structure: MSaapp
embryonic cell
Identifier: WBbt:0006425
Parent terms: is a embryonic cell
